Organism: Dictyostelium discoideum
Source: Gene Ontology annotations
Aspect: molecular function
Evidence codes: IBA biological aspect of ancestor; IEA electronic annotation

Genes annotated directly (1):
- DDB_G0282955 (hypothetical protein): enables, IEA; IBA

GO term: FMN adenylyltransferase activity
Catalysis of the reaction: ATP + FMN = diphosphate + FAD.
Identifier: GO:0003919
Synonyms: ATP:FMN adenylyltransferase activity
Parent terms: is a adenylyltransferase activity
